KLF14 (KLF transcription factor 14)
Homo sapiens, ChEA3, ARCHS4 co-expression library

Content: the 300 genes whose expression follows the factor's most closely across public RNA-seq samples

Co-expressed genes (300):
MTND3P19, OR52M1, COX6CP12, MTND5P40, IGKV2D-10, HSFX1, BSPH1, TPM3P8, SLC38A6, USP17L13, USP17L15, MRGPRX4, MTND2P23, SDCBPP3, GGTLC3, TRIM43CP, SLC25A5P2, FAM90A17, BHLHE23, KRT18P45, USP17L16P, GRAMD4P7, HOXA1, CCNL1, USP17L17,
MOGAT1, GRAMD4P1, FAM27D1, OR5M6P, GGTLC2, TMCO5A, CCNJP1, RPS6P23, MAP2K1P1, KRT8P9, PLCL1, REXO1L8P, IGBP1P5, TAGLN2P1, SSR1P1, RAB28P4, WDR41, SLC7A13, HNRNPABP1, OR51C4P, GRAMD1B, OR10D3, BORCS8, ARF1P3, NAV3,
DDX39B, KCNS3, RPL31P63, SAPCD2P2, ZNF733P, GM2AP2, WBP1, ART1, GGT4P, PCDHB18P, UBAP2, GABRA3, GABARAPL3, MTCO1P28, HINT3, ZACNP1, REXO1L12P, FKBP4P1, FLT1P1, PMCH, CSPG4P13, IGHVII-40-1, EIF4A2, CARD10, GGTLC1,
SALL4P1, IPMKP1, HOXB13, RBBP8P1, PKMP3, IGFBP7, GGT1, MRGPRG, OR5H15, IGHV2OR16-5, OR51V1, NMNAT1P4, MSLNL, DYNLL1P3, COX4I2, IL17REL, RPS19P6, MBD3, KRTAP10-4, OR2AH1P, EIF4BP4, PGAM1P11, KRTAP10-13P, NPBWR2, CSKMT,
NOP56, DUX4L28, CDH8, NOS2P1, PPP2R5A, PPP1R14BP2, RACK1, HES7, IGLVV-58, ANO7L1, PRSS29P, DYNLL1P6, VN2R10P, PAICSP2, LCE2A, AKT1S1, OR4H6P, IGHVIII-47-1, EHD2, TMEM234, CYP4F27P, SYDE1, GJC3, GNL3, YBX1P1,
RABGGTB, PLD2, RTEL1, GNPTAB, LMO7DN, BTG4, DUX4L29, SYT14P1, OOEP, SACK1C, MYO1C, RPL12P8, DPP3P2, OR4G4P, USP17L18, WBP11P1, ZP3RP, PPIAP10, TUBB8P9, PACSIN3, HNRNPA1P7, NBEAP1, SYT3, RAB28P2, TCEAL6,
EBLN1, OR52E2, MICC, PABPC4L, PRR9, SIAE, ZNF322P1, MAGEA4, UBE2S, OOSP2, FEM1AP4, YWHAEP5, TEX15, KPNA7, STARD8, ANTXRL, HLA-V, C1QL4, SLC35G3, ASCL5, NOP58, DKC1, ZNF503, ATP5MC3, CAVIN1,
CTAG1A, CCAR1, DDX54, TINAGL1, IGHVII-53-1, MTCO3P30, TUBBP5, OR2V2, IZUMO1R, PTPN23, BTBD6P1, LSM3P4, GDF9, ACTL8, NPAP1P4, FAM220A, OR2A3P, ZP4, OR4U1P, IGLVIV-66-1, NLRP9, MTATP6P26, ZNF840P, SETP5, S100A1,
ZNF705D, ACCSL, OR5B21, NLRP13, RPSA, CTAG1B, CYTH3, CFAP58, TCHHL1, ZNF598, FAM47B, GUCY1B1, BCL2L10, CICP22, PRRX2, TUBB8P4, NLRP4, TUBB7P, NANOS2, USP17L9P, CRTAP, OR7E105P, PLOD3, TENT4A, KRT71,
OR6C73P, OOSP1, IFT81, KCNA4, IGHEP1, PLOD1, TMEM120B, ADAMTS1, CXADRP1, CSPG4, OR8G5, WEE2, OSR2, XAB2, BOD1, SCN10A, DCAF4L2, CCDC13, FAM167B, UQCRFS1P2, SCAND3, MAGEB18, TUBB8P10, PAIP1, PNPLA2,
KRT8P48, ZC2HC1B, GBA1, PHF5AP1, TUBB8P7, KCNA10, ZNF865, NME1P1, UBAP2L, COPZ2, BAG3, HMGB1P42, MID2, DDX43, RBM42, KRT8P10, GIPC1, PABPC4, PKNOX2, TUBB8B, HMGA2, DLX4, RNF17, BCORL1, INTS1,
MAPK6P4, GTF2IP8, CD151, AK3P2, SNRPGP16, HNRNPA1P22, PEBP1P1, NDUFS7, ZNF282, OR51R1P, BBS10, YWHAZP4, ABCC6P1, OR1F1, HOXC6, SCARF2, FCGR2A, MAP1LC3C, CENPB, GRINA, CUL4AP1, TUBG1P, DPPA3, SLC4A2, REC114
